septin complex
Saccharomyces cerevisiae S288C, Gene Ontology annotations

A protein complex containing septins. Typically, these complexes contain multiple septins and are oligomeric.

Identifier: GO:0031105
Parent terms: is a protein-containing complex; part of cell cortex; part of septin cytoskeleton
Aspect: cellular component
Evidence codes: HDA high-throughput direct assay; IBA biological aspect of ancestor; IDA direct assay; IEA electronic annotation; IPI physical interaction

Genes annotated directly (8):
- CDC11 (septin CDC11): part of, IDA PMID:18550837; IPI PMID:9813092; IPI with CDC3 PMID:9813094; IBA; 1 more
- SPR3 (septin SPR3): part of, IDA PMID:18826657; HDA PMID:24390141; IBA; IEA
- CDC3 (septin CDC3): part of, IDA PMID:18550837; IPI PMID:9813092; IPI with CDC10 PMID:9813094; IBA; 1 more
- CDC10 (septin CDC10): part of, IDA PMID:18550837; IPI PMID:9813092; IPI with CDC3 PMID:9813094; IBA; 1 more
- SPR28 (septin SPR28): part of, IDA PMID:18826657; HDA PMID:24390141; IBA; IEA
- CDC12 (septin CDC12): part of, IDA PMID:18550837; IPI PMID:9813092; IPI with CDC3 PMID:9813094; IBA; 1 more
- SHS1 (septin SHS1): part of, IPI PMID:9813092; IBA; IEA
- YSW1 (Ysw1p): part of, HDA PMID:24390141
